Organism: Gallus gallus
Source: Gene Ontology annotations
Aspect: biological process
Evidence codes: IEA electronic annotation

Genes annotated directly (1):
- POMC (proopiomelanocortin): involved in, IEA

GO term: positive regulation of oxytocin production
Any process that activates or increases the frequency, rate or extent of production of oxytocin.
Identifier: GO:0140668
Parent terms: is a positive regulation of gene expression; is a regulation of oxytocin production
Regulates: positively regulates oxytocin production
